Gene list: ENSP00000256078
Species: Homo sapiens
Database: Enrichr library Jensen DISEASES
Set type: genes associated with a disease
Resource: http://diseases.jensenlab.org/

Genes (28):
ADAM18, APC, BEND5, BRAF, CDKN2A, CDSN, CLASP1, CNGA2, CTNNB1, DDX23, FAT4, FCAMR, GARRE1, HIVEP1, IDH1, LRP1B, MET, MUC16, MUC4, NFXL1, NRAS, PCLO, PDE7A, SF3B1, SI,
TP53, TTN, WDR37
